Disease: combined oxidative phosphorylation deficiency 42
Species: Caenorhabditis elegans
Database: Alliance of Genome Resources disease annotations
Description: A combined oxidative phosphorylation deficiency that has material basis in homozygous or compound heterozygous mutation in the GATC gene on chromosome 12q24.31.
Identifier: DOID:0112118
Synonyms: COXPD42
Parent terms: is a autosomal recessive disease; is a combined oxidative phosphorylation deficiency
Evidence codes: IEA electronic annotation

Associated genes (1):
- Y66D12A.7 (Glutamyl-tRNA(Gln) amidotransferase subunit C, mitochondrial): implicated via orthology, IEA based on GATC (Hsa)
